Gene list: Top 500 down genes for SARS-CoV-2 infection in Rhesus macaques at Group 3 dose in Bronchoalveolar Lavage at 4 DPI from GSE156701
Species: Homo sapiens
Database: Enrichr library COVID-19 Related Gene Sets 2021
Study: GSE156701
Set type: gene sets from coronavirus studies: infection signatures, host interactors and screen hits
Resource: https://maayanlab.cloud/covid19/

Genes (420):
ABCA5, ABRA, ACADL, ACE2, ACOT13, ACSF2, ACYP1, ADGB, ADRB1, AGR3, AGT, AIG1, AK1, AK7, AK9, AKAP14, ALDH3B2, ALMS1, ALOX12B, ANK3, ANKRD37, ANKRD6, ARL13B, ARL16, ARL3,
B9D1, BAD, BAG6, BAIAP2L1, BAMBI, BDKRB2, BEST2, BIRC7, BMP4, BMX, C1RL, C4A, CA10, CACNA2D3, CALM1, CALML4, CAPN9, CAPS, CAPS2, CAPSL, CASZ1, CATSPER3, CBLN4, CBR3, CCDC122,
CCDC125, CCDC136, CCDC146, CCDC148, CCDC154, CCDC160, CCDC170, CCDC181, CCDC33, CCDC39, CCL24, CCNI, CD164L2, CD1B, CD1E, CEBPD, CEP63, CES1, CETN2, CETN3, CFAP144, CFAP210, CFB, CHCHD5, CHST5,
CHST6, CIB1, CIB3, CIMAP1B, CIMAP3, CISD1, CLDN3, CLDN8, CLEC11A, CLGN, CLHC1, CLXN, CMBL, CMC1, CMTM4, CMTM7, CNFN, CNTD1, COX19, COX6A1, COX7A1, CRCT1, CRIP1, CRIP2, CSRP2,
CST6, CXXC4, CYP2A13, CYP2E1, CYP4X1, CYYR1, DLC1, DNAAF19, DNAH9, DNAJB13, DNAL1, DNASE1L3, DNLZ, DPCD, DPM3, DPRX, DPY30, DRC11, DRC12, DRC2, DRC8, DRC9, DSTN, DYDC1, DYDC2,
DYNC2H1, DYNLRB1, DYNLRB2, EAF1, ECI1, ECT2L, EFCAB11, ELOF1, EMB, EMC4, ENKD1, ENKUR, ENPP4, ENTREP1, FAM161A, FAM174B, FAM177A1, FAM221A, FAM229B, FAM47E, FAM81B, FANK1, FAU, FBP2, FBXO15,
FBXO16, FCAMR, FCN3, FFAR2, FGF12, FILIP1, FIS1, FOLR2, FOXC1, FOXQ1, FXYD3, GAS2L2, GCA, GCC2, GCHFR, GDF1, GJB7, GLOD4, GNAS, GRIP2, GSTA3, GSTP1, GTF2H5, HAGHL, HIGD2A,
HINT1, HLX, HSPB1, HUNK, HYPK, IFI27L2, IFT27, IFT43, IFT54, IFT56, IFT74, IGF2BP2, IGFALS, IL17RD, IMMP1L, IQCK, IRX2, IRX3, ITM2A, KIF3B, KIF9, KNDC1, LAIR2, LCA5, LCA5L,
LRRC23, LRRC36, LRRC43, LRRC46, LRRIQ1, LTBP1, LY86, LZTFL1, MACROD1, MAGIX, MAK, MAP1LC3A, MAP3K19, MAP7, MAPK10, MAPK8IP2, MBLAC1, MBOAT2, MED31, MEIG1, METRN, MIEN1, MIF, MLF1, MMP24,
MMP9, MNS1, MOK, MORN1, MORN2, MORN3, MORN5, MPST, MRPL23, MRPL33, MRPL47, MRPL53, MRPS21, MSRB2, MSRB3, MT1A, MT1E, MT1F, MT1G, MUC15, MYCBP, MYL11, MYLK, NAT14, NBEA,
NCALD, NDUFA3, NDUFA7, NDUFB1, NDUFC1, NDUFS5, NFIB, NFIX, NINL, NME9, NOXO1, NPHP1, NRG2, NWD1, OCIAD2, OR6V1, OSBPL6, OXT, PACRG, PALMD, PAPPA2, PBX1, PDGFA, PDZD4, PFDN5,
PFN4, PIGZ, PIH1D2, PIM2, PIR, PIWIL2, PKIG, PLTP, POLR2I, POLR2L, PON1, PON3, PPIL6, PPP1R36, PRDX6, PROC, PRR15L, PRSS57, PSD3, PSENEN, PSIP1, PTPRU, PXMP2, QPRT, RAMP1,
RGS13, RHCG, RHOB, RIBC2, RIIAD1, RNF183, RPAP3, RPL12, RPL21, RPL23, RPL24, RPL34, RPL35, RPL7A, RPLP1, RPS27A, RPS3A, RPS7, RSPH1, RSPH10B, RSPH4A, RSPH9, S100A13, S100A4, S100A6,
S100A8, S100A9, SAPCD1, SCAND1, SCG3, SCG5, SCGB1D4, SCGB2A1, SEC62, SEMA3D, SERF2, SESN3, SHANK3, SLC14A2, SLC51A, SLC5A10, SLC6A16, SLC6A20, SLC7A2, SLFN11, SMKR1, SNAP23, SOD1, SORCS1, SPA17,
SPAG16, SPAG17, SPATA17, SPATS1, SPINK7, SPNS3, SRD5A1, ST6GALNAC2, STMND1, STOX1, SULT1A1, SULT1B1, SVOPL, SYAP1, TAGLN3, TCEAL2, TEX9, TFF3, TGFA, TIMP4, TIPE1, TLL2, TMC5, TMEM107, TMEM182,
TMEM212, TMEM238, TMEM255B, TMEM256, TMEM258, TMEM40, TMEM95, TMIGD3, TNFRSF9, TNXB, TOMM7, TOX3, TPGS1, TPPP3, TPRN, TREH, TSPAN1, TST, TTC36, TTLL9, TXLNB, UACA, UBD, UBL5, UBXN6,
UPF3B, UQCC5, UQCR11, USP2, USP51, VMO1, VNN1, WDR38, WFDC3, WNT5B, YPEL3, ZBBX, ZBED11, ZBTB4, ZC2HC1A, ZNF462, ZNF688, ZNF749, ZSWIM6, ZSWIM7
